Phenotype: abnormal vacuole fusion during vegetative growth
Species: Schizosaccharomyces pombe
Database: PomBase single-locus phenotype annotations
Description: A cellular process phenotype observed in the vegetative growth phase of the life cycle in which vacuole fusion, the merging of two vacuole membranes to form a single vacuole, is abnormal.
Identifier: FYPO:0004482
Synonyms: abnormal homotypic vacuole fusion during vegetative growth; abnormal vacuole fusion, non-autophagic, during vegetative growth
Parent terms: is a abnormal cellular process during vegetative growth; is a abnormal vacuole fusion
Child terms with annotated genes: abnormal vacuole fusion during cellular hypotonic response (4)

Genes whose perturbation gives this phenotype (9):
- vps901 (guanine nucleotide exchange factor Vps901): vps901delta (deletion, microscopy) PMID:22484924
- vps32 (ESCRT-III subunit protein Vps32): vps32delta (deletion, microscopy) PMID:29856841
- sst4 (ESCRT 0 complex subunit sst4): sst4delta (deletion, microscopy) PMID:29856841
- did4 (ESCRT-III subunit protein DID4): did4delta (deletion, microscopy) PMID:29856841
- vam6 (guanyl-nucleotide exchange factor Vam6): vam6delta (deletion, cell growth assay) PMID:22344254
- vps20 (ESCRT-III subunit protein VPS20): vps20delta (deletion, microscopy) PMID:29856841
- vps25 (ESCRT-II subunit protein VPS25): vps25delta (deletion, microscopy) PMID:29856841
- dot2 (ESCRT-II subunit protein Dot2): dot2delta (deletion, microscopy) PMID:29856841
- vps36 (ESCRT-II subunit protein VPS36): vps36delta (deletion, microscopy) PMID:29856841

Further genes annotated to more specific terms (4):
- ypt7 (GTPase Ypt7)
- vps17 (retromer complex subunit Vps17)
- vps5 (retromer complex subunit Vps5)
- vps33 (tethering complex ATP-binding subunit VPS33)
